# ZNF483 (zinc finger protein 483)

Organism: Homo sapiens
Source: ChEA3 tissue library, liver
Content: genes co-expressed with the factor in samples of this tissue

Co-expressed genes (300):
ZBTB8A ZNF347 ZBTB8B SAG RP11-386I23.1 ZNF382 ZNF506 CCDC122 HNRNPA1P54 RP11-307A17.2 DAND5 TMEM236 RP11-176H8.1 OR7D2 NANOG MTRFR ZNF527 ZNF26 RP11-111M22.2 NPFFR1 RPS6KA5 KCNA7 TECRL NOS1 POU5F2
ATXN3 RP1L1 ZNF713 LRRC74B CTD-2192J16.17 DRAXIN ZNF8 CCDC30 XKR4 MCF2L2 INTU CFAP251 RBM22P2 RP11-455G16.1 ZDHHC15 NPAP1 MEIOC ACOT11 RP11-124D2.7 C2orf81 RP11-21G15.1 MRPS17P1 SPINK9 FAM228B OLA1P3
PDZD7 AL023806.1 CHST6 KIR3DX1 SYCP1 SCRG1 EYS HELB MORF4L1P1 RP11-169L17.3 LCLAT1 AC073065.3 TBC1D32 RP11-74M13.4 C8orf34 SLC24A4 TMEM182 DELEC1 IHO1 SLC7A14 SPICE1 PXYLP1 SLC9A4 CLN5 UNC80
RP1-76C18.1 ZNF793 RP11-325L12.5 SLC14A2 TMEM185AP1 PPP5D1P ADAMTSL3 LRRTM4 FAM227A ASB18 GPC2 RP11-483G21.3 PTCHD1 CTD-2554C21.2 ADCY2 ZNF891 HTN1 LDHAL6CP PCBD2 GADL1 ZNF471 DISP2 PPIAP22 FGF13 SLC35E3
MGAT4C AC008072.1 CYB5R4 KCNMB1 AC110926.4 RBFOX3 ZNF70 SHPRH NOPCHAP1 NANOGP5 HTR2B SLC60A2 ZBTB25 GRAMD4P3 H3P16 GLB1L3 CYP4F8 TNRC6B AC000367.1 KB-1980E6.2 RP5-1000K24.2 SPDYE5 KIAA1328 TCF23 PRDM14
RP11-586D19.1 HYKK BCAS4 MTATP6P24 PIAS2 CCDC144A UPF3AP2 REDIC1 TRAJ11 ZNF556 LRRTM2 MORN3 CFAP107 ZNF333 AK9 RGMA GALR1 MBD3L4 LINC02898 AICDA FRK RP11-648O15.1 TIGD1 SS18L2P1 ILF2P1
RP11-10O17.1 PPIAL4G TCEANC2 RP11-292K15.2 CDKAL1 ZC3H11D INO80C HTRA4 MTO1 CCR4 TERB1 ZNF426 ZNF101 ADAM32 IZUMO2 SPATA17 CACNA1D RP11-44D5.1 MRPL42 PHC3 NEK5 INTS6 RPL5P19 KIAA0825 RP11-484L7.2
CYB5R5 AC083899.1 KPNA5 YWHAQP5 SLC19A4P MPP4 OR1N1 AGO3 MBD5 RP11-526A4.1 AP4S1 PGM5P2 UBE2V1P6 SHISA9 RASEF MTCO3P24 ZNF546 ZNF665 RGR EPPIN RLIMP1 COX6CP10 PCDHA4 ZC3H12D SMAD2
CCDC169 NME7 ARL17B CTD-2206N4.4 NBEAL1 OPRD1 RP11-229P13.2 LINC02210 STK3 KAT7 LRRC57 ZSCAN30 EFCAB11 ZNF492 RP11-9J18.1 ICA1L RP11-536C10.3 ZNF519 PCDHA9 AP006285.1 AP006285.2 IGHVII-30-43 CCT6P4 CFAP69 ZNF99
PAX5 DDX50P1 DAAM1 ATP9B RP11-77H9.1 CDH7 RNFT2 TSPAN10 ZNF268 HRH4 DLEU1 CCDC90B RP11-96J19.1 RP11-470B22.1 SLC26A4 GK5 CSPG4P12 RPS2P39 SSBP2 POTEC FSIP2 ZNF843 EXPH5 MBD3L3 SPATA6L
STK33 RP11-749H20.3 WDR31 SENP7 ASTN2 PCDH11X CNR2 ZNF716 GDPGP1 DENND10P1 HTN3 AL365202.1 BMP2KL USP8 ZNF283 SLC52A1 CCDC144BP RP11-59H7.1 ZBTB3 GSTO2 SULT1B1 AP004289.2 MAB21L3 POM121L14P ZNF829
KCNV1 ST8SIA5 RPL21P135 RP4-675G8.3 RP11-467I20.4 KIF6 CACNG8 PCDHB1 ZNF670-ZNF695 ZNF100 GSG1 ZBTB20 CHRM5 THAP6 KCNC4 GDAP2 PLEKHD1 LHFPL5 RP11-484L7.1 HMGB1P39 CYCSP38 RP11-270M14.1 CHST12 IQCF3 DRC8
